# regulation of mitochondrial DNA replication

Organism: Rattus norvegicus
Source: Gene Ontology annotations
Aspect: biological process
Evidence codes: ISO sequence orthology

Any process that modulates the rate, frequency or extent of the process in which new strands of DNA are synthesized in the mitochondrion.

Genes annotated directly (1):
- Mettl4 (methyltransferase 4, N6-adenosine): involved in, ISO

Further genes annotated to more specific terms (5):
- Ssbp1 (single stranded DNA binding protein 1)
- Lig3 (DNA ligase 3)
- Endog (endonuclease G)
- Mtnap1 (mitochondrial nucleoid associated protein 1)
- Atg7 (autophagy related 7)

Identifier: GO:0090296
Parent terms: is a regulation of DNA-templated DNA replication; is a regulation of mitochondrial DNA metabolic process
Regulates: regulates mitochondrial DNA replication
Child terms with annotated genes: positive regulation of mitochondrial DNA replication (3); negative regulation of mitochondrial DNA replication (2)
